# proteasome regulatory particle binding

Organism: Saccharomyces cerevisiae S288C
Source: Gene Ontology annotations
Aspect: molecular function
Evidence codes: IDA direct assay; IPI physical interaction

Binding to a proteasome regulatory particle.

Genes annotated directly (4):
- DDI1 (Ddi1p): enables, IDA PMID:15964793
- NAS6 (Nas6p): enables, IDA PMID:11029046
- UBR1 (E3 ubiquitin-protein ligase UBR1): enables, IPI with RPN2 (has input RPN2) PMID:10688918; IPI with RPT1 (has input RPT1) PMID:10688918; IPI with RPT6 (has input RPT6) PMID:10688918
- UFD4 (putative ubiquitin-protein ligase UFD4): enables, IPI with RPT6 (has input RPT6) PMID:10688918; IPI with RPT6 (has input RPT6) PMID:12447385; IPI with RPT4 (has input RPT4) PMID:12447385

Identifier: GO:1904855
Synonyms: PA700-dependent proteasome activator binding
Parent terms: is a protein-containing complex binding
